# GMEB1 (glucocorticoid modulatory element binding protein 1)

Organism: Homo sapiens
Source: ChEA3 tissue library, ovary
Content: genes co-expressed with the factor in samples of this tissue

Co-expressed genes (300):
AC124914.3, AC138517.6, TERF1P1, BNIP3P29, AC006328.1, AC012005.2, RPL5P18, NPM1P28, HIGD1C, RP11-310H4.6, THAP12P2, RP11-2G17.1, HNRNPA1P73, AL121657.4, RP3-415N12.1, MTND1P34, CTA-415G2.2, RP11-42O15.2, FARSBP1, SETP11, FAM133CP, RP11-18B3.3, ZNF736P8Y, AC005776.1, COX6CP8,
BTBD10P2, RP11-332O19.2, RP11-5A11.2, RP11-204E4.4, MTCO3P17, RP13-93L13.1, OR7E117P, RP11-107K17.2, RP11-317B7.2, RPL21P32, AC092106.1, ETF1P1, SETP22, ETV3L, CDCA3, MTND2P40, OR4A14P, AC023128.2, CCDC30, PPATP1, RPL12P14, CTAGE11P, HNRNPA1P11, ZFP30, POLR3C,
AGGF1P3, HNRNPKP3, HNRNPA1P36, GPX1P2, RP11-1217F2.9, RPL31P58, RP11-102M11.1, RP11-481A20.10, RP11-257I8.1, IL6STP1, RAB41, RP11-359H18.2, MPHOSPH8, RP11-365O16.5, HNRNPCP8, HNRNPA1P37, HORMAD1, RP11-484D2.3, USP9YP21, CPLANE1, MTA3, RP11-616M17.1, AC139103.1, IL33R, AC105402.2,
CBX3P5, RP11-252O18.3, KRABD2, AC126544.4, RP3-405J10.5, RP11-302F12.2, DCAF13P3, ERMN, RPL31P7, CTD-2083E4.5, LSMEM1, HNRNPA1P13, RP11-382H24.2, SLC9A7, AC009963.6, RP6-24A23.6, RP11-1074O12.1, TAS2R19, RP11-744D14.1, GSX2, CNOT6LP1, RP11-478B9.3, RP11-365D23.4, RPL12P4, RPS10P3,
ZNF849P, RPS3AP46, B3GAT2, DUTP2, RPL21P129, MTND4P13, SEPTIN14P12, AC007326.9, RP11-193I22.2, TLK1P1, RP11-22B10.3, IKZF3, SCG3, NF1P12, UBTFL9, RPL17P26, SEL1L2, CDK20, KRTAP4-1, SETP3, RPL21P127, AC004019.10, RP11-531F16.3, SETP20, VSX2,
EIF2S2P2, NTSR2, DORIP1, RPS3AP39, AP000866.1, RPL17P20, HNRNPDP1, RP11-474L11.5, ZNF507, RPL5P17, HSPA8P11, CALM2P4, IMMP1LP1, CUL4AP1, RPS13P2, CYP3A7-CYP3A51P, CCDC13, TAS2R63P, RP11-673D15.8, FSD2, PSMD10P1, HNRNPA1P43, UBE2V1P2, HNRNPA1P12, CTAGE16P,
AC079248.1, SETP14, HSPA8P18, CTC-463N11.1, RP11-9D8.1, PIGB, OPRD1, RHOXF2B, ARF1P2, DYNLT2, NDUFB9P2, PDCL3P4, MTND4LP5, U91328.2, RP11-927P21.5, FZD4, MTND4P26, NPM1P48, KIF5B, RP11-56B16.2, SLC25A52, SETP5, E2F6P4, RP11-673D15.9, PLEKHA4,
RP11-58A17.2, KIAA1143, RPS4XP1, RP11-557F20.2, TYW3, PFN1P2, HSP90B3P, RP11-729L2.2, SETP21, SLC16A6P1, RP4-714D9.4, NDE1, LDHBP2, RP11-47I22.4, RP5-928E24.4, KRT8P9, RNF144A, RPS4XP13, LHFPL5, ZNF37A, PARP15, C9orf152, ADAP1, KRT8P22, ZNF285,
CTD-2542C24.14, ZNF44, HMGB3P15, RPL7AP34, MED6, SPP2, AC091493.1, BAZ2B, HNRNPA3P8, RAB39A, HSPA14, RPL12P17, RP11-446E9.1, FAM186A, OR7E33P, SETSIP, LGI2, HNRNPA1P52, NKAPP1, RPS15AP10, RP1-190J20.2, NOTCH2NLA, TOMM20L, GPR171, SRD5A1,
COA1, HAUS6P1, OCLM, VN1R81P, RPL12P15, RP11-114G11.3, MTND6P4, RMI1, RP11-430L17.1, THAP12P3, RPL9P25, PNMA5, RAB13, FHL5, RP3-366N23.4, RP11-382N13.1, AC004386.4, RP11-206F17.2, RPL12P33, RP11-39C10.1, SHISA9, ZCCHC9, HNRNPA1P15, ZNF85, RPS4XP17,
RP11-561N12.2, TSNAX-DISC1, HOXD10, TRAPPC3L, OTUD3, KCNK2, CSNK2A3, USP46, DGCR5, EHBP1, AC110615.1, RPL7P14, RHOXF2, TBC1D12, PIK3CG, IKZF2, ANKRD12, FBXO22, CASP6, ICE2, DDX27, CEP44, ANGEL2, ANKRD62P1, CASP8AP2,
FBXL2, RP11-1217F2.22, EEF1A1P31, FABP5P3, NPM1P24, LRR1, RP11-536C10.3, PABIR3, ASTE1, BRCC3, ZUP1, IGSF5, HTATSF1P1, ERLEC1P1, STK10, CNTLN, KCNJ6, PPIEL, ENO1P4, GRAMD4P7, INSM2, RP11-490K7.1, AC073109.2, TMX2P1, RP5-1132H15.3
